bis(5'-adenosyl)-hexaphosphatase activity
Schizosaccharomyces pombe, Gene Ontology annotations

Catalysis of the reaction: P1-P6-bis(5'-adenosyl) hexaphosphate + H2O = AMP + adenosine 5'-pentaphosphate.

Identifier: GO:0034431
Synonyms: AP(6)A hydrolase activity; AP-6-A hydrolase activity; AP6A hydrolase activity; diadenosine 5',5'''-P1,P6-hexaphosphate hydrolase activity
Parent terms: is a pyrophosphatase activity
Aspect: molecular function
Evidence codes: IDA direct assay; IMP mutant phenotype

Genes annotated directly (1):
- aps1 (diadenosine 5',5'''-p1,p6-hexaphosphate hydrolase Aps1): enables, IDA PMID:10090752; IMP (part of inositol phosphate catabolic process) PMID:12387729
